Lepisma saccharinum: curated Gene Ontology annotations
Source: UniProt-GOA
Evidence codes: ISS sequence or structural similarity

protein homodimerization activity (molecular function, GO:0042803)
- Q8T380 (Tropomyosin Lep s 1.0101): enables, ISS

regulation of muscle contraction (biological process, GO:0006937)
- Q8T380: involved in, ISS
